Set: Noma
Species: Homo sapiens
Database: Enrichr library Rare Diseases AutoRIF ARCHS4 Predictions
Set type: genes associated with a disease
Resource: https://amp.pharm.mssm.edu/geneshot/

Genes (200):
ORM1, CHMP4B, C2, SPHK1, MAN2B1, NINJ1, CLCF1, KNG1, UNC93B1, CD163, HPX, PSAP, HEXB, EPOP, SQOR, NR1I2, AP5B1, SERPINF2, PI4K2B, PLEKHO2, IL1RN, PRKCD, APOC1, MAT1A, HAO1,
FLVCR2, RNF19B, PIM3, FTL, NUCB1, UGT2B10, ORM2, TNIP1, GRAMD1A, IL27, ISY1-RAB43, MGAT1, FGB, AMBP, C1QA, F7, LACTB, CPB2, NFKB2, ALDH4A1, ACSL1, HPN, LITAF, MOB3C, LAP3,
SOCS3, PTPN1, RELB, SIGLEC1, CCR5, MST1, GRN, PLG, MMP19, RAB35, ICAM1, LILRB2, IFNGR2, C1QC, IER3, FGA, VASP, RP5-966M1.6, TMBIM1, SLC38A3, CTSB, ACAA1, SLC22A1, SLC43A3, GPR84,
MAPKAPK2, TOM1, SLCO2B1, PROC, ASGR2, AMPD3, TMEM127, ADH6, ITIH1, POR, FTCD, NFKB1, C3AR1, NFKBIE, INSIG1, SELENOP, GK, GBP2, TNFRSF1B, CD40, PPIF, IL13RA1, PCK2, CFB, APOH,
CXCL3, C4A, CD68, LILRB4, BCL3, SOD2, CTSZ, TBC1D2B, HELZ2, CYP2C9, FGL1, OSGIN1, PLAUR, DPYS, TRAF1, PIK3R5, RAB7B, F11, SBNO2, RIPK1, TICAM1, SEPHS2, OASL, PAH, FURIN,
APOC4-APOC2, HPD, TYMP, APOA5, OSCAR, MYO9B, ABCD1, ITIH3, TRIP10, ARG1, PILRA, SERPIND1, TNFAIP2, TLR2, IL15RA, MBL2, HCK, HPR, DHX58, C3, DRAM1, ZC3H12A, ANGPTL3, GLYCTK, VTN,
CYP27A1, F2, SLC2A2, STX11, XXBAC-BPG116M5.17, SLC22A7, ARAP1, SEC16B, SLC39A14, TJP2, METRNL, ADORA2A, SNX9, CD274, ALB, FOSL2, PFKFB3, SRC, CREG1, ITIH4, UGT2B7, LAMP1, F9, SERPINA1, FCGRT,
MAP2K3, WDR81, C8A, C8B, SPSB1, SDS, RAB20, OGFR, EMILIN2, CCRL2, GAA, KHNYN, ELL, SLC15A3, CEBPB, IRAK2, EHD1, HGD, SLAMF7, ZDHHC5, TRIM25, CTSA, AGXT, ACSM5, NIPAL4
